negative regulation of norepinephrine uptake
Homo sapiens, Gene Ontology annotations

Any process that stops, prevents, or reduces the frequency, rate or extent of the directed movement of norepinephrine into a cell.

Identifier: GO:0051622
Synonyms: down regulation of norepinephrine uptake; down-regulation of norepinephrine uptake; downregulation of norepinephrine uptake; negative regulation of levarterenol uptake; negative regulation of noradrenaline uptake; negative regulation of norepinephrine import
Parent terms: is a negative regulation of transport; is a regulation of norepinephrine uptake
Regulates: negatively regulates norepinephrine uptake
Aspect: biological process
Evidence codes: IDA direct assay

Genes annotated directly (1):
- SNCA (synuclein alpha): involved in, IDA PMID:17156375
